Set: SKBR3
Species: Homo sapiens
Database: Harmonizome dataset Heiser et al., PNAS, 2011 Cell Line Gene Expression Profiles
Description: Human breast adenocarcinoma cell line; established from a caucasian female 43 years old. Morphology: epithelial-like. (BRENDA Tissue and Enzyme Source Ontology, BTO_0002419)
Set type: cell line
Association: gene-cell line associations by differential expression of gene across cell lines
Measurement: gene expression by microarray

High expression (1609):
CSF1R, FAM25A, CX3CR1, GIMAP4, SLC15A1, VTN, ACAA1, IL17A, PGM5, OR6B3, ADIG, DIO1, MYD88, OR1Q1, KCNMB2, USP36, OPRPN, CYP1A2, SIGLEC6, ST7, OR8H1, SLC25A31, NNAT, AMELX, DECR1,
MC3R, OR7D4, TGFBR1, HPDL, OR5A1, CAMK2G, CSF2RB, NMUR2, OR4K13, COLEC10, MAL, ATP6V1C2, TNP2, GORASP1, RNASE9, MRPS22, SYT15, PIWIL4, SCN8A, SGSH, MAGEB3, OR9G4, YIPF7, TAS2R38, ABTB2,
APOA5, ZP1, SLC12A9, TTPA, DEFB129, IL9, SUSD2, KLHL11, OR5D13, WDR55, VAV1, IL17C, RAB5C, UNC13D, ZNF704, DKK2, SYNGR3, TCF21, HSPB7, SLC36A3, RAB20, TRIM56, TBL2, KLHL1, PRKCD,
IRAG1, CPA5, CORO1A, UTY, CFAP100, SMR3B, OTOR, MMEL1, RTL4, PPARGC1B, FBXW12, OR52M1, OR52E5, ADK, LYVE1, LACTB2, TAS2R8, EDN2, RPL19, POU6F2, GALNT17, HTR2B, SLC6A4, H19, GGCX,
DHRS2, TP53INP2, PTPN18, MRPS28, PHYHIPL, NANOS1, CRP, CD80, ZBTB10, GCC1, GLIPR1L1, OR6T1, ZNF800, OR7A10, ZNF593, SND1, MYL7, GHDC, LRRC19, HYAL1, KRT40, GJA5, MYO7A, CDC42EP5, IPPK,
SNTG1, CYLC2, LGALS3BP, ABCB5, ZNF668, ZCCHC13, MRPL37, NHLH1, SAMD7, IL23R, GHRL, FRMD8, IL6R, DDX56, SCAND1, TPD52, DKK4, OR10H4, GPRIN2, SLC49A3, SLC17A6, SLC25A10, POU1F1, EPB41L1, SEMA3B,
TIMD4, DYDC1, ACOT12, POR, TMEM65, KCNC4, ATF5, RAB15, GABRR1, TMEM70, ESX1, CST8, RBP2, TRAM1, TES, SPINT1, MEPCE, KCNMB1, SLC9A8, TLR10, GDPD3, SPSB1, MRPL12, GUSB, MUC17,
CPB2, DNMT3L, SIT1, PTCD1, PKP3, TRIM67, PGLYRP1, IMPDH1, HTN3, MED30, VASN, MMD2, TNMD, IL12B, RBM28, EIF3H, TM4SF20, FCRL3, OR2D3, RIPK3, AVP, ESAM, NEURL2, CA14, HECA,
KCNC3, ASL, DIO2, ECE2, OR4D6, CTNNA1, TMPRSS12, RAB37, CNDP2, NKPD1, EIF6, KRTAP13-2, SERPINA9, OR4L1, FASTKD4, DERL1, SLC17A8, WASL, BATF, IVL, FCGR1A, IL12A, RDH13, TH, CABP7,
NBN, KRT78, OR5W2, CACNA2D4, ZNF710, MYH8, HAPLN2, ADRB3, SPATA2, AQP3, WIPI1, SLC35H1, AANAT, WWC1, CPVL, EPS8L2, POLDIP2, LHCGR, LAMA5, SLC22A9, CMA1, DNAI2, IL26, GLRX2, SLC41A2,
FGF6, PLXNB1, BTNL2, TPD52L3, RNF113A, ACOT8, ALDH1L1, UBL4B, ZNF394, MS4A12, SPTA1, SAMD12, ABCG8, ABCD1, OR5AC2, PNKD, OR6C3, OR13C3, RS1, HPCA, TFAP2C, INSRR, ZDHHC23, OR13C2, BMP7,
MRPL13, CRYBA1, VSTM2L, PKD1L3, IGFL1, MAL2, LMO1, COX7A1, CNDP1, SYNPO2L, HAVCR2, CDR2L, RAB33A, SCIN, GML, EDEM2, COL15A1, PRDM14, ECD, TRIML1, CMTM8, MMP27, TEX101, PNPLA1, SLC16A2,
CCL24, OR8S1, GATA2, TNFAIP1, ANKRD13B, OR6S1, FRAS1, SLC30A10, ZMIZ1, RNF213, APOB, PLTP, ANKRD6, OR51B2, ANGPTL1, P2RY6, ARRB2, SPNS3, PRSS27, DIAPH1, IL5, RND1, SLC13A1, BMP3, CRYGB,
LRIT1, CDH5, XYLB, GPR101, ELOVL1, EIF4A3, NKIRAS2, GPR174, TEAD4, NDST1, CASR, RXFP2, HSPB9, COMTD1, TNFSF14, SPINK4, SLC5A8, TMPRSS9, ATP6V0A4, PTGER1, MKLN1, IVD, CTNS, KRT25, ANKRD53,
MYF6, TSC22D4, CPS1, EPM2AIP1, HHATL, PIK3R5, OSGIN2, DLX3, ASPN, MUC7, URM1, AHSG, ANXA7, OR10Q1, CAPZA2, TP53RK, EXPH5, FCRL4, SLC25A13, OR52H1, DNAJC11, GLYATL2, PARP8, PSD2, GPR65,
IMPG1, TMC6, MRAP, BUD23, IL2RB, SLC12A3, RETN, SLC2A4, NDUFB9, KRT4, MS4A6A, MMP26, KCNK13, OR2G2, KCNH7, GCM2, CBX8, RILP, CBX4, SLC39A1, SLC35A4, AVPR1A, HHLA2, NDRG3, INTS11,
GGN, NPHS2, VAMP5, CD34, PDE4D, ADH6, GARIN3, ASB4, TEX13B, HAO1, ASCC1, KCNB2, OIT3, TRARG1, CYRIA, EHD1, TSPAN14, ATP6V1F, F9, BAK1, RPGRIP1, VSIG2, FBXL20, SLC5A6, SCTR,
SCG3, PARVG, PODN, ABHD12, WWC2, OR51E2, CBY2, FFAR3, KLHDC2, SLC2A1, CASC3, DNAJC7, GALNT12, LUZP4, SPNS2, ZNFX1, CACNB1, ESPN, OR10R2, TAS2R1, SEC24C, TYSND1, DDX27, CXCL13, OR51M1,
FGF21, SPATA12, INHA, PUSL1, STARD7, LRP8, MED1, SLC29A3, DOCK11, NRAP, DPEP1, LANCL1, GCKR, NDUFA5, TCP11L1, SLC2A11, GSG1L, ALPG, LDHC, GLDC, NAGPA, AP3M1, PIGR, PLEKHB2, RPN2,
RIN2, P2RY2, MMP12, CHAT, MACROD1, ESRRA, ITIH1, MYOT, CSTF1, GALNT10, FRMPD1, S100A12, SEMA3E, OR7C1, KRT1, OR56B4, CXCR6, SULT2A1, ST3GAL4, CHST14, PHACTR1, RASGEF1A, TNR, FGB, PAQR7,
GRIN2D, ACTA1, POP7, KCNV2, ALPP, CNP, DEFB128, FBXL21P, CST6, PASD1, SLC22A13, XAGE2, PTDSS2, ALDOB, GRIA1, DNAJB9, PHACTR2, CD7, CDC6, PLCD1, OR52N1, DENND1C, ASB10, ERAL1, ODAM,
TRAT1, RHOV, MYORG, CNMD, IRGC, LOXHD1, BLCAP, FERD3L, IL31, CLDN18, RARA, PURG, OR5AS1, UNC93B1, RPS6KA5, GDF2, EIF4EBP2, PDE4DIP, MUSK, AUH, HTR1A, TGFBRAP1, PDHA2, SLC45A3, SLC5A4,
LSM8, ELOA2, PRG3, CLEC1B, EFNA1, F13B, PPP4R3A, TGM1, MYBPC3, TTC29, TMEM127, LMTK2, PAPLN, TRIM62, SUPT6H, CEACAM20, GYPA, FGF8, CLEC4C, GATA1, NR1I2, YJU2, TFRC, NRGN, LARP1,
EYA2, BTLA, MDS2, DPP6, CRYGN, TMEM53, RALB, CCDC106, L1TD1, CAMKK1, POU4F3, RBPJL, TRPM5, BACE2, CDKN2AIP, IDH3B, ZCCHC3, CACNG8, RABGAP1L, TIGD6, BFSP1, VENTX, MPZ, GPBAR1, BCAS1,
SLC7A13, CD79B, PROC, CTAG2, FUT4, SLC22A2, COQ9, OR7G2, ATP1A4, SAG, CIBAR2, PSAP, FNTB, MRPS24, NCR1, RASL10A, OR52K2, OR5AP2, FA2H, ITLN1, HOXB8, TACR1, MIGA2, MCAT, PTCH2,
PDGFD, NEU2, MTBP, OR7G3, JPH1, CD5L, G6PC2, SLC31A2, TDP1, OTOP3, SOX13, SPNS1, SLC67A2, KCNK4, WIPF2, DOCK3, STOML3, MED24, NOX1, CCDC141, FHL5, CFTR, OLR1, GUCY2F, CAPN12,
GARRE1, BAHD1, MYOZ1, STAT3, ATAD2, RAE1, MCCC1, POU3F4, TAF2, DNAJC5, SORL1, KLK15, SCN11A, ATOX1, CCKAR, DLEC1, ELMO1, UFC1, SACK1D, KCNJ14, TDRD1, KRT80, OR52K1, OR51D1, CRHBP,
CA10, UBE2H, TRPC4AP, SLA2, MS4A2, RSPO1, NFYB, USH2A, LARGE2, PSMD3, SHH, LANCL2, OR2B11, CARD9, FAM110A, ACSBG1, PTPRF, DAPP1, PTGIR, KCNN4, NHERF4, CD52, ADGRA1, STK31, GLB1,
NAV1, CNTN2, SEPTIN9, LRRC47, ARFGEF2, LIM2, OR2AT4, CD207, CCDC60, CLSTN1, FBXL22, CBX2, H1-9P, SLC27A6, BSND, ZHX1, PPT1, SIGLEC8, ATP6V1G3, MCUB, MRPS16, CACNG5, HAL, ZBTB48, ADRA1A,
OR52E8, CPNE3, OPN1SW, RBP3, KCTD15, SLC24A4, ADORA1, DDX4, SGK2, TREH, LGALS2, HTN1, SLC17A1, SLC9A3, IRAG2, LIME1, PSKH2, SDS, RALYL, GP5, TCAP, TMPRSS11B, ACLY, GZMM, C6,
SLC22A16, WFDC9, PTPRH, SLC18A3, TPO, PTPRC, KLHL6, CNGB3, MMP8, TEX264, KCNG4, GUCY2C, P2RX3, VAPB, MRPS26, VGLL1, TAGAP, TPSG1, TRIM54, TRIM47, NPY5R, PRKAG3, KRTAP6-1, TRPM4, FBLN1,
HADH, CTCFL, FCRL1, HCN1, VWC2, NXPH2, BET1L, CACNA1I, CKM, TM4SF5, CACNA1S, DNAJB12, EFCAB3, TTC17, LBP, APOH, RPS24, SEZ6L, PKIA, ZHX2, CATSPERT, SOAT2, OR4K14, EVX1, PIK3CG,
DRC5, LCE3C, FKBP10, DDI1, JUP, ABCB4, ITPA, SCN10A, CRHR2, GM2A, CXXC5, TMEM74, NUDT13, PKHD1, MRPS12, PON2, RHO, CTNNBL1, GPR157, S100A4, UROC1, MRPL24, SCARB1, NLRC4, CITED4,
CHKA, AMIGO1, ADAMTSL4, VDR, ARPC1B, OR51G1, FAM81B, UBOX5, CLECL1, SNX8, PPP1R2C, CHRNE, WFIKKN1, PLVAP, CPLX4, GNRHR, GABRB2, NRXN3, GC, CCR3, GCHFR, UAP1L1, FASTKD5, SEMA3F, OR4K1,
TPH2, CCDC63, MMP20, WFDC13, KRTAP17-1, GRAMD2A, LRRC15, OSTN, AOAH, TACC2, MORC1, ATP6V1G1, GALP, TUSC1, OGDHL, MNDA, ITLN2, AADAC, CHCHD1, GRM7, ADGRG1, TSHR, STAT5B, ACTRT1, CLEC4F,
PNLIPRP1, ERN2, SLC5A2, ZSWIM2, CTSD, TEKT2, RGS13, FXYD2, TRIM55, NTHL1, PLN, FGF14, DGAT2L6, ADA2, MYL2, SLCO6A1, ZPBP, DAB2IP, G6PC1, ATP5F1B, GPR61, MAB21L1, CCL13, CD19, SCRT2,
GIP, STK11IP, SERHL, TMPRSS4, CD200, HIBADH, KIFC3, CGREF1, SPINT4, UBE2D1, KLRG2, FSHR, ZMPSTE24, PUS7, FNDC5, PKLR, GABRQ, MAP1LC3A, DCST1, SLN, KRTAP15-1, DRC7, SMYD1, KLK2, OR52E6,
RRBP1, ALAS2, FGG, GP1BA, YPEL4, CYP11A1, CD3E, KRT79, OR9K2, CLPTM1, CLCN1, GK2, IL3, YTHDF1, MS4A5, SLC6A5, NANS, CTSA, ITGA8, GPR37, GRIA4, TAAR2, PKDREJ, RASA3, LRRC9,
ULBP3, SIDT2, ORMDL3, OVOL1, IRX6, BZW2, MYOM1, SLC67A1, PLEKHA7, ZWINT, ZNF154, OTC, ARHGAP9, CORIN, ADH4, ALDH2, USH1G, MYCBP2, CSK, NRG2, GLT1D1, NETO1, PDZRN4, GALR3, OR2M7,
EGR4, OR6V1, UBE2D2, RINT1, GCK, CRTC2, VAMP8, STMN4, STXBP6, UMOD, IGSF6, PIGU, PNMA5, MYBPH, SGIP1, ENTPD1, OR6K3, SCARA3, CACNA1E, KTI12, OR2L8, HDAC11, WNT5A, SUMF2, RLBP1,
TMCO6, RARG, XIRP1, GNPTG, OR4K17, NEB, PTH, SPOCK2, NDUFA2, PPP1R14D, MAGEB6, RIT2, LYPD3, GPR88, SKIL, OR5AN1, MPV17L, ATCAY, SSTR3, ATP1B4, ING1, IL22RA2, ZFP42, GPATCH4, TEX11,
LCN8, GPR82, DDC, ANXA13, TRGV5, TM2D1, TOR3A, RASSF7, FNDC8, GLRA1, SLC13A4, SLC25A2, APOBEC1, CHST13, ADGRB3, CST11, TK1, RELL2, TMPRSS13, CD300LB, SLC10A1, SEPTIN12, FOXO1, PRRT3, DSG4,
GPHN, GNRH2, MDFIC, GPR62, DRC2, SLC23A1, TNNI1, CCDC38, UBASH3A, FLRT1, COX6A2, IL10, SLITRK3, MOCS3, NDUFA3, GAPDHS, LRRC25, FGD3, SAMD14, DQX1, DFFB, OLFML1, CKMT2, MYO3A, GALR2,
SLC19A3, ACADVL, CRIP3, HEMGN, PIK3IP1, MB, GNG3, PDE8B, TNFRSF4, PHF14, TRIM40, LY6D, OTOF, S100A8, SFRP4, VTCN1, CES3, KCNQ4, HRG, RABIF, CALCR, VWA3B, TSHB, NEFM, HIF3A,
SEC23B, CDKL1, STT3B, BTK, MUC16, USH1C, CGA, PLD4, SCO2, NOD1, BPESC1, HECTD3, MYH11, POU2AF1, ITIH2, EIF3K, CLU, OR10A7, FBXL18, MYBPC2, ATP2A3, SIGLEC1, CX3CL1, PROKR2, PIK3C2B,
NRK, ARL11, TREM2, MYOM2, WFIKKN2, ITGAM, KLHL24, C1QTNF8, UBE2J2, ZSCAN10, ADARB2, NEUROD2, NTRK1, MYO1F, CRY1, ST6GALNAC4, CPSF4, NLRP7, TBX10, TRIM34, SLC27A4, GFRAL, CADPS, FTCD, EPX,
B4GALT5, CCDC97, CD84, MAGEA8, VCAM1, ACSL5, P4HA1, ING3, ENDOG, RAB22A, PHETA1, ABCA4, LY75, CRYBB1, OR5L2, SARS2, ICMT, C1QTNF4, NOS1, CCL17, PDLIM2, CD300LF, MMP21, LRRC2, BTBD16,
RPL34, RAG2, YWHAG, NXNL1, GPD1, RAPSN, RBM38, ANKRD35, ACTL8, TMEM119, LHX3, HTR3E, SRY, TAOK1, ADCY6, GZMK, LAMB4, DNAH9, FATE1, EPHB6, CANT1, GRIK1, GAS2L1, KRABD3, SLC6A1,
CLDN5, TNFSF8, S100A9, GPHA2, OR12D2, RTKN, OR51G2, ACSM1, A2ML1, CBLN4, ID3, ANGPT2, PNMT, TCF15, PARL, CD5, CD163, PAX3, FES, TIE1, CA7, KRT39, SLC7A3, ALG14, COX4I2,
UBP1, ZNF775, DCUN1D2, CNOT10, CD27, PLA2G2F, CHST5, PNLDC1, TXNRD2, TCHHL1, OR4D9, OR1E2, ITGAX, DLGAP4, NOTCH4, AMPD1, HLF, ZNF662, PILRB, JSRP1, KCNG3, TRIM3, RBCK1, GPR119, OR4X2,
NUFIP2, MAGEF1, FLVCR2, PCP4, OR52E2, GPR63, LAD1, NXF3, KRT20, CYP24A1, MFN1, DCC, IRF4, ASCL4, CACNA1D, VSX2, IGFALS, H1-8, PMM2, SLC44A2, HORMAD2, GDF10, KIRREL3, NPAS1, ASPSCR1,
EMX2, SLC22A6, STAB1, MRGPRX1, TNP1, SELENBP1, TMEM174, PIGS, CPM, TRAF4, NMBR, XPNPEP2, SHANK1, OR13C8, SPATA1, ANKRD13A, EPAS1, SLC6A7, TMED4, PPP1R14C, CDK3, SPTBN2, CD8A, BCL9L, S100Z,
EFCAB5, PEX16, RNF17, GPNMB, MEOX2, CHRNA6, CASQ2, ARMC9, SIRPD, GRHL1, MYOG, MIOX, POU3F2, PRSS33, AEBP1, CAV3, CLCA1, DHRS13, IL4, CCL18, ZAN, GPR18, PTPN23, SCUBE1, OPA3,
TEX12, SUPV3L1, PHOX2A, GPR52, PRPF6, TNNC1, OR5I1, MYO18B, VPS18, PCDHGB3, ZNF804B, FASN, GUCA2A, KCNJ2, RAP1GDS1, SIGLEC7, MEST, GAL3ST1, GPR179, ZNF526, ZAR1, KRT27, RAB31, CITED2, B3GALT2,
ADIPOQ, PDK4, DNAH8, SLC39A13, SPATA16, SMYD2, FAM124A, BLOC1S3, SLC5A7, CCDC140, ALPI, COPB2, RFX4, ADAM19, FCHSD1, AHRR, ATP13A2, INSL4, ABHD14B, OTX2, CHRNG, ZNF3, PTPRO, ALLC, GHRH,
ANXA11, TSLIG3A, GPC5, GABRA1, GNB2, TMBIM1, WNT7B, RAX, ADGRG4, SERPINA2, CYP2U1, EIF2B5, PPFIA3, BDKRB2, KCNG1, KLHL32, TEKTL1, VEGFB, CREB3L2, PAX1, IGHM, BHMT, TACR2, CPNE9, GATA6,
RP1, ACTR5, VSX1, CIMAP1A, TEP1, FBXL19, NPSR1, CCDC78, PMPCB, POU3F1, LRRC43, ZC3H14, USHBP1, RYR1, UBE2J1, REN, FREM2, SH2D4A, NEUROG1, NR2E1, MKKS, DDX53, ZNF575, YEATS2, HERPUD1,
MAG, POU3F3, XYLT1, BAIAP2L1, PGLYRP4, PNKP, LMOD1, GDPD4, RHOU, AXIN1, SPATC1, TGFB3, ABI3, DYNLRB1, DNAH3, OR13A1, HBQ1, SGCD, TLCD1, NRXN2, ADAMTS17, GTPBP10, IFNA5, CORO2A, ASIP,
CAP2, OXSR1, TMEM168, OR10X1, POU4F2, IGSF3, TMEM132A, KCNS2, CRLS1, CYGB, TNS1, HOOK1, DNAJC17, ICAM4, KCNC2, SYTL4, HSD17B8, RER1, TMEM95, DAGLB, ABCG5, REPIN1, KCNN3, GPI, RHOG,
PDE6C, SIPA1L1, F2, SYNPR, STEAP3, PODXL2, CPA1, RCC1, TTC7A, SGCE, FEZF2, LHX8, PNPLA2, AKR1D1, JPH4, INHBB, FGF23, CHRNA2, ENAM, CSPG5, ZNHIT2, SLC18A2, BFSP2, PLXNB2, ELAPOR2,
DDX21, MRPS34, EMP2, GIT1, LST1, KLF17, ADNP, ASZ1, CCK, GCM1, DBH, TMPRSS11F, GRIN2B, CDC42EP1, ATP5F1D, HS3ST2, MICAL2, CRTAM, SH3BP4, TIMM10, AIPL1, MYT1L, PXT1, NDUFB7, NIBAN3,
COPS6, C1QA, SLC2A13, PEX1, CD81, EPS15, GSG1, POLR3A, SAP30L, PIWIL3, ARF5, RTP1, CHID1, EGFL6, CXCR3, OR2D2, IGLV6-57, OR1B1, APBA3, DHH, OPTC, FOXA2, AMHR2, NSUN5, PDGFB,
MAML3, CLDN7, VPS13D, SAMD8, TCEAL7, TYRO3, KRT19, SPATA9, MDH2, SBF2, PLA2G3, NDUFB2, FOXD2, UCP2, NCF4, QARS, CAPN2, ASB3, VSTM1, ABCC13, CNOT12, SLC39A12, IMP4, ITIH3, HK1,
PGRMC1, TEX2, SLC25A43, CCDC70, DMRT1, DMP1, CATSPER1, ASRGL1, NEUROD6, RENBP, CHD4, FGF19, RNASET2, RNF152, DPH2, IQCF2, ADAT3, USP50, DEDD2, ITGAE, PANX3, BARHL1, MFSD1, CRIP2, MYO18A,
STX1B, TSPAN32, AAAS, ACTL6B, IQCE, ZYX, NPVF, PITX3, MEGF11

Low expression (1356):
ATF2, ZNF430, ACO1, AMN1, DEFA7P, WSB2, RSRC2, USP32, RAD54B, SPOP, RBM12B, NPPA, CALCOCO2, INTS8, SDCCAG8, SMC3, RABL3, RGS19, RAB8B, APPBP2, RFC1, DYNC1LI2, CLK2, HIPK2, CBX1,
TNPO3, TMEM67, UQCRB, PPP2R5C, ZNF25, SMARCAL1, IFNA17, DPY19L4, HSD17B7, VIRMA, RAD51C, EIF3E, BMAL1, CCNK, BBS10, CCDC14, KIF5B, CWF19L1, CLTC, ARL13B, PPP2CA, PLK2, BTRC, ZNF225, AFF4,
GTF3C6, DNAL1, SLC35B3, CLK2P1, PARP9, PIAS1, TUBD1, CCDC91, NEK11, LYRM2, RHBDD1, SFTPA1, IGLV4-69, ZNF155, MED13, CDC27, RBBP4, KIF3A, TBC1D22A, SLC25A20, ZNF284, TERF2IP, PSG11, PI4K2A, FRYL,
DIS3L, COQ5, GABARAPL2, OR2C1, S100PBP, PIK3R4, SEC24A, ARL3, SEPTIN8, TNKS2, HSD17B7P2, ACTR1A, LYST, ZNF275, KNTC1, LAMC1, ZNF254, SLC35B1, ZNF431, PARP14, DZIP3, AARS1, MRFAP1, TRIP11, TAC4,
PTK2, ZNF222, RAVER2, PHF19, ZNF19, RCN1, CEP170, NEDD4L, SPRR2F, AKR1C8, SEC13, BZW1, TRERF1, PSMD11, IGHV7-81, NFIC, VEZF1, MTHFSD, PRP4K, RPS6KB1, EXOC2, SEPTIN10, FAM114A1, NFYA, CKLF,
CAMLG, SNX16, COX15, SLC12A6, HMGCS1, OXR1, PSMD9, EZH1, CCNL1, RUNDC1, ZNF91, ELOVL5, USP6, INPP5F, RAPGEF6, ABR, SLC45A4, COIL, BLOC1S2, ZNF30, RAB2B, ARHGEF10, CTPS2, SART3, SLC39A8,
ERLIN2, GCN1, HSP90AB4P, OXCT1, OR4C15, SUZ12, MOSPD2, SENP7, TTC21B, ARMCX3, NISCH, PDE7A, WDR25, FADS2, PCGF6, SLC10A5, FBXL5, WARS1, ZNF669, ZNF675, ZFAND1, PBX2, STXBP4, ZNF100, ZNF438,
DEFB117, FAM27C, WDHD1, PTDSS1, TRAF5, SMYD3, ABL1, CD276, GALNT2, CORO1C, MAP1LC3B, QDPR, IFNGR2, BRIP1, INTS2, XPNPEP1, HEATR6, RPP30, SRR, SVIL, ZNF708, SMAD5, EME1, IRF2, PRELID2,
B3GALNT2, TRIM37, RPGRIP1L, NKTR, DENR, NLRP10, NPEPPS, HSBP1, PHYH, THOC2, AARSD1, THAP6, KIF27, PACS2, CRIPAK, NBR2, MYH10, APOBEC3B, TMSB4X, ZNF250, ANKRD26, MAP2K1, MED20, CEP63, PHF6,
RARS2, PMS1, ATG2B, ZNF514, ZNF714, THYN1, ZNF181, TBC1D3, RIOK1, ZFP90, ZNF451, MAP4K4, PRIM1, PER3, DNAJC13, DHX40, FTH1, OR7C2, ZNF573, PHF10, PGPEP1, BRCA1, SRP9, STK39, OR2T5,
DTX3L, TUBB2A, TMEM39A, NUDT14, ISCA2, ZC3H11A, DNAAF4, PIP4K2B, SEMG1, BNIP3L, ANAPC4, CDK5RAP3, ZNF790, ARL6IP6, GOLGA5, IRF2BP2, ZNF207, BTD, UBE2B, SUDS3, MINPP1, TBC1D3B, NIPA1, CLDND1, WAPL,
OCIAD1, AP2B1, GPATCH8, YIPF5, ZNF221, NSL1, CPSF2, OR4K2, CNNM2, PRPS2, LSM6, ZSWIM6, CDKL5, ZNF543, SIPA1L2, DNAJB5, DIABLO, PSMD7, ACACA, SHOC2, PACSIN3, ANAPC10, ERLIN1, FBXO4, PHF3,
MANEA, ANKRD50, GHITM, ZNF85, ZNF627, JAGN1, PPM1D, NMT1, GBF1, RASSF8, EPB41L2, TLCD3A, PCDHB18P, SFRP2, DPYSL2, DNAH14, ANKRD55, CARD8, ZCCHC9, CUEDC2, KCTD21, IKZF4, PSMC6, MRPL52, PJA2,
SERPINB6, BBX, H2BC1, TOP1, DDB2, SCML1, FAM111A, TJAP1, ACTG1, IKZF5, MKS1, HPRT1, LRP3, NUCKS1, KLHL23, PRR4, ZNF37A, SLAIN2, SCAPER, GLUD1, LOH12CR2, HOXC5, POLR3GL, TBL1XR1, ZCCHC14,
SNF8, HELLS, CEP55, XTBD1, ZNF302, IMPA1, ZCCHC8, ARFGAP3, CCNYL2, ZNF585B, HIF1AN, ZNG1E, SAR1B, MANEAL, ATF7, BCL7A, ZBTB11, PIR, RCBTB1, ZNF658B, KLK7, ATP11C, SFXN3, TTBK2, GOSR2,
ITGA6, DUSP10, ARHGAP12, MED28, NEIL2, CETN3, STX18, SETD5, WDR19, IQCB1, HLA-B, OR2T4, CFDP1, KLC2, ISCU, LRRC59, TCFL5, OR10A3, HINT1, HLA-F, NKX2-6, KDELR3, GLUD2, THAP2, RAD17,
CCNE2, TMUB2, PHF20L1, ARMC8, TICAM2, EXTL2, TBC1D14, BAP1, FXYD6, HSPA4, TERF2, GOLT1B, HEMK2, LGALS3, KLHL28, ITGB1, NTAN1, OR4C46, ZMYM6, VEGFD, BICD1, RNF34, RNF125, APOBEC3A, PABPC3,
RNF214, PCGF2, XRCC6, HSDL1, ZNF304, PBRM1, PCBD2, ZNG1A, ACADSB, KLHL7, ALG10, RBM6, TRIM49, DYNC1I2, SEPSECS, ETFB, ROPN1B, CYB5B, ZNF773, RPS27L, ZNG1C, TEAD2, ANKAR, PRB3, ALG10B,
FZD5, ZNF264, ARRDC3, TLK2, MAPK6, CASP9, PPM1K, WTIP, GTF2H2, PLPBP, IFT38, ZNF251, APOA2, ZKSCAN3, CTBP2, TMEM33, PRMT2, H1-10, CAPN7, PCNP, PABPC1, PIAS3, OSMR, ADGRA3, AKAP10,
ULK4, NFKBIZ, KPNA1, BEX5, FARS2, ZNF699, PDS5A, MARK3, CRYZL1, PSMB3, USP11, ATIC, ZNF638, ZNF419, SETD3, DUSP18, CDC42SE2, KLHL5, MYBL1, KLHL12, DPH3, ATAD1, SCCPDH, TBC1D3C, RHOT1,
SERF1A, TMEM107, PCDHB11, ARMCX6, DAZ2, SH3BGRL, RASSF3, CSNK1G1, FTL, BTAF1, MED13L, RAP2C, TLN2, HHAT, DPY19L2, TBL1Y, SLC41A3, DDX19B, HDAC6, PTER, ZNF562, RSRC1, NFATC3, GTPBP2, PIK3CB,
IFNA16, HDAC10, MRPL10, ARPC4, RIC8B, SMARCA2, CASP3, STX2, DEFB121, RAD52, NSDHL, WBP11, PAK1, ZNF670, ACD, CFHR2, MARCHF5, DNAH1, SNX25, BMPR1A, KIAA1191, CIP2A, RAB28, PPP4R3B, CD63,
ZNF224, CA5B, RGS5, ASTE1, UQCRQ, MPHOSPH9, UBE2Z, HCN3, SRRM1, DHFR2, SLC16A13, LNPK, STRAP, ANXA2, HSFX1, INPP5B, DDX52, EXOC5, ATRX, USF3, ZNF333, EEF1AKMT1, PYCR2, KMT5A, NME4,
ZNF561, ST13, CCDC122, AHCTF1, ATF7IP, ZNF493, XCL2, HNRNPU, SHLD2, LRRC27, ZNF81, DNAL4, CATSPER3, NACA2, PAFAH2, CHUK, LMX1B, OCIAD2, CDRT4, BUB3, ZNF16, ZMYM4, CHD2, NSMAF, CENPN,
DISP1, TCTN3, ARSH, OR4C12, MED21, SSB, SOCS7, MAGEE1, UBR5, DEFA5, ZNF329, TBC1D23, MRPL3, NAIP, SLC30A9, CCDC43, HSP90AB6P, GNB5, TANC1, PJVK, GUF1, ATXN7L3, ZNF136, CD53, MKRN2,
RFESD, ZNG1B, CLK1, USPL1, TRIP12, KYAT1, ZNF571, SLTM, ANXA2P1, MVD, PHB1, CEP70, SMN1, TM2D2, AZIN1, IGSF9B, RGPD5, RBMX, DCT, GRK3, ZNF544, RNF122, KCNE3, HTATSF1, DUSP22,
MYO1B, SPRR2E, CIAO2B, ING4, FOXO4, NUP42, FBXW8, MORF4, SCOC, STYX, ZNF780B, DENND10, PCDHGA2, POLB, SUPT3H, RSF1, TMEM128, LZTS2, ZNF507, PSMD10, TMEM101, BAZ2B, TRBV5-6, ARL6, APOM,
XRCC5, ZNF479, CYP2A6, MBD4, IGLV5-37, ZNF69, DDIT3, ZNF780A, BTN2A2, TMEM120B, THUMPD3, EXOC8, KRTAP19-7, APAF1, LZIC, PKD2, COX11, PICALM, GINS2, NPHP3, ZNF18, YJU2B, PCNX2, DBF4B, CTSK,
RGPD8, RPL32P3, DBN1, TCTN1, SP3, SPRR2B, RFFL, RRM2B, NR2F2, XPOT, WFDC11, SPRY3, HCP5, INSIG1, ZNF718, ONECUT2, ATP2C1, SEC22A, MAPRE2, CYRIB, HMGN2, PRPSAP2, GSPT2, ZNF274, MXRA7,
ATP6V0A1, RBM34, PRIM2, FANCL, ZNF84, TCF12, CIBAR1, USP49, OR56A3, APBB2, DPY19L1, TRIO, DLEU2L, MICAL1, NTF3, FUBP3, MTMR4, TOPORS, NEDD1, OR4S1, MAPRE3, BLTP1, NQO2, ZNF281, SNAI3,
P3H1, XKRYP7, ADAMTSL5, ALMS1, PTEN, SUMO1, OTUB2, SF3B1, ANP32A, PHF1, FOXD4, ZNF490, EID1, ST6GALNAC6, CFAP74, EPHB4, ZRANB3, ZCCHC4, MACF1, LRP12, FRMD6, TBC1D12, NFIX, ACAT2, FBXO21,
RNF215, PCTP, RGPD1, KLC1, R3HDM1, TRIM23, GTF2E1, GPR68, CNKSR3, SSR1, TRIM8, TCEAL3, CBX5, P4HA2, ATP6V0A2, CSTF3, IFT81, PRKAB1, ZSCAN20, TBC1D3P2, SCD, TCEA1, DOCK6, ZNF585A, GJB2,
ASH2L, CLASP1, ZCWPW2, TMLHE, UGT2B11, GPATCH2, PGA3, TTYH3, ZNF738, ZNF439, TMEM131, RAP1B, PPP2R3B, ZNF358, HSPA1A, TSSK2, RAD9B, NNT, ZNF605, PCDHB12, DNAJB6, RBPJ, ZNF223, DENND3, SMNDC1,
PTGER2, ADD1, ACTC1, PRSS2, ZNF510, POLL, ZNF793, UGT2B7, LSS, MGAT2, RAD50, SPAG7, LCOR, GOLGA7, MAST3, MARCHF9, VTI1A, MORF4L2, FSTL5, MAD2L2, RGPD4, COX4I1, DNAJC16, EIF4E2, VBP1,
RPLP0, SPG7, FBXO43, RPL31P10, SOCS4, C5, LARP4, LTO1, CPNE2, CGGBP1, PSMC3IP, IGLV2-33, CRIPT, DENND1A, FUT7, SNX1, TSC22D2, UBL5, RTL8C, FOXD4L3, RGPD2, MRPS23, CTXN3, NUTF2, PLEKHF2,
SANBR, EPC1, TPTE2, HGSNAT, MRPL45, BTBD8, CDC5L, XAB2, TIAL1, OR7D2, MAPK12, RUNX1, CDC50A, CCDC15, MAPRE1, NME7, CFAP263, FADS1, HERC2P2, GLRX3, ANXA5, HACD1, OR1D4, SF3B3, DYRK3,
SENP8, ZFP14, NPC2, ELL2, GGNBP2, CREBL2, KLHL31, SSX6P, PGAM4, OR4C3, ZNF568, MYO10, PPIL4, WDR7, ENOX2, VDAC1, MRGPRG, CDC40, PTP4A3, CBLB, ORAI3, NEXMIF, ZCCHC7, PPWD1, ASAH2,
EIF2B1, UBE2A, SP100, DYNLL2, ANAPC13, ERO1A, TBCA, CIT, ADARB1, LAPTM4B, SLC7A6OS, IGLV7-46, DRC8, LAP3, DENND10P1, ZNF248, KIN, HCN2, PHF21A, PTGES3, ETFRF1, PPP2R2A, MTF1, PHACTR4, POLK,
CENPQ, B4GALT6, SLC22A17, NR2C1, PRKRA, PRDM4, FAM86B1, ATXN3, CAPRIN1, HIGD1A, EP400P1, CYBRD1, SF3A1, PNMA6A, MYL4, PPHLN1, SCD5, SMAD4, HDAC2, DNAJC8, RUVBL1, BECN1, KCNK6, PIK3R1, PAGE2,
ZDHHC11, KIAA0586, SAXO6, IBTK, LSM12, DDX6, TAOK3, ETNK1, ATXN2L, ERFE, EXOSC1, PCDHB13, TMCC1, ZRANB1, GSK3B, B4GALT4, IL38, POM121L2, TNNT1, IL27RA, IQSEC2, PF4, BRD8, OR51L1, YWHAZ,
ZNF10, ZFP1, ZDHHC17, ZNF548, CDSN, SACK1G, RSPRY1, RIDA, TNRC6A, SETBP1, ZNF791, DYNC2LI1, RNF146, KIF3B, CHM, NSD2, ZNF700, SPIN2B, UBE2F, POLQ, BAHCC1, LDLRAD2, PRSS1, ENTPD7, OR4F3,
FER, FOSL1, CASP8AP2, OR2AJ1, NOC3L, ZNF134, ZMYM1, SSH1, TXNDC15, WDR5B, KCTD18, B9D1, PDCL, ULK2, DMRTA2, AQP12A, BRD3, OR10H5, PRKX, TUBG1, SFMBT2, BPHL, SGSM1, CAMTA1, GSTT2,
TUBB2B, KLRC3, ATP5MC2, WFDC5, ZNHIT3, POLR2K, BRD10, CD3G, DDX46, CST5, ZCRB1, ATP5MK, CREB3, HMGB2, LY6G5B, USP10, EXOSC3, MFAP1, CYP4A11, DHX15, FGD1, ZNF626, PRPF3, BAG4, EIF2A,
ZNF292, ZNF692, ANKRD18A, RBM5, HNRNPL, ACP5, AP3S1, FBXW4, ZNF345, DGAT2, TUBA4B, STC2, CDC42BPB, RPS4Y2, FANCD2, MORC3, GNAI1, KIAA1328, SF3A3, CCNT2, UBE2L6, KHDC4, MIA3, CHORDC1, TM9SF3,
ARMC1, APOLD1, RAB11B, DDX28, FKBP8, ATOH1, FN3K, NEIL1, GNPAT, PCBP4, ZNF318, MYCBPAP, RMI1, HSPBAP1, CDC14B, USP28, PRKACA, ASAH2B, PALB2, SON, EAF1, RAB40A, CSTB, LIMS3, NANOS3,
PTPN11, KRTAP13-1, ALDH18A1, TBXAS1, DPY19L2P1, KIF11, YWHAE, RBSN, AP3M2, F2R, KIF18A, SUPT4H1, RPL7L1, PGAM1, PABPN1, ZNF43, DEFB131A, CCDC77, RANBP6, OC90, EVC, UNC119B, DET1, PTPRG, IGHMBP2,
ERMAP, COPS8, NME6, ZRSR2, CES1, MRPL27, ZNF555, CCDC85A, MPDZ, FOXO3, YY2, SHC2, YTHDC1, TBX1, MLLT11, ANP32CP, PKIG, PLEKHA5, DOK3, VHL, TMPRSS11E, TCF23, DHX8, FBXW2, CPSF3,
PTTG1, EFNB1, EPS15L1, YPEL2, FGFR1OP2, ADAT1, PEBP1, PALLD, SIRPA, CREM, HEPHL1, TMEM98, ATP6V1E1, HYCC1, ZNF594, OR8B8, RNF170, FZD7, ATP7A, OR5F1, MS4A4A, PIN4, IQCF1, RNASE12, PHF7,
PSPH, ZNF491, NUP133, ZFTRAF1, CENPT, ZNF443, GCSH, COL1A1, RTL8A, GLI3, CCNQ, SENP1, IDUA, TAF1A, PARP6, NIN, CACHD1, CGB3, TMEM92, NAPSB, EID2, PIGV, FHL3, ZNF117, ZNF449,
ZC3H6, PMP22, PAIP1, EVI2A, SFTPA2, STK38, CCDC74B, ZNF273, TUBA1A, FANCA, CCDC66, ZNF121, MBTPS1, IGF1R, TAF8, RAB43, SPIN4, ASPHD2, GOLGA8G, FAHD2B, ALS2, ZNF35, LMLN, SMU1, SLC5A9,
OR2L1P, ANKRA2, VPS33A, UHRF2, BTBD7, RUNDC3B, ABTB3, PARP10, ZNF655, DNMBP, SGO2, SPRED3, USP37, ST3GAL3, XYLT2, EHBP1L1, MCOLN2, RAB3GAP1, GSTO1, BCAS3, STOX1, RPL8, TRIM36, IL17RB, SNAI2,
NUF2, ZNF66, MARCHF7, KRT33A, CHN1, CYP2C18, RASGRP1, CCDC34, STK17A, MRPS33, IFT88, FGFR1, PIGZ, FLRT3, GDPD1, H1-1, CD164, CYLC1, GAB3, AOC3, ISX, RAET1L, FAS, FOXD4L1, FOXB2,
RNF180, AQP9, MEGF9, RRH, PRAMEF14, FHOD3, PHLDA1, PTP4A1, TGFB1, DUSP19, CCL23, OR8B2, GAS6, DISP3, CYP39A1, CHD8, FAM90A25P, RPS6KC1, PAQR8, ALDH3A2, ZNF177, NBEAL1, UVRAG, DYNLL1, TLR1,
ZNF492, NSD3, SEPHS1, SLC30A5, SLC38A2, NUDT17, CCDC144BP, KLHDC8B, DSE, KLK5, BRD4, GAGE10, ZNF382, ANKRD30A, TLR6, H2BC8, ZNF432, ZDBF2, GOLGA2, S100A2, GOLGA8B, ULBP2, INSR, PIM1, CSRP2,
RNF157, PALM, CCDC144A, SHC4, METTL5, ABAT
